Gene list: aortic dilatation
Species: Homo sapiens
Database: Harmonizome dataset GWASdb SNP-Phenotype Associations
Link: http://jjwanglab.org/gwasdb/gwasdb2/gwasdb2/go_trait/HP:0001724
Set type: phenotype
Association: gene-phenotype associations by manual GWAS curation
Measurement: genetic association by data aggregation from genome-wide association and other genetic association studies

Genes (30):
- MAML3 (mastermind like transcriptional coactivator 3)
- NHERF2 (NHERF family PDZ scaffold protein 2)
- HLA-B (major histocompatibility complex, class I, B)
- PIEZO1 (piezo type mechanosensitive ion channel component 1 (Er blood group))
- SLC17A3 (solute carrier family 17 member 3)
- ZNF385D (zinc finger protein 385D)
- REXO4 (RNA exonuclease 4)
- FBN1 (fibrillin 1)
- MYLK (myosin light chain kinase)
- ZBTB16 (zinc finger and BTB domain containing 16)
- TNFRSF1A (TNF receptor superfamily member 1A)
- AXIN1 (axin 1)
- PDIA2 (protein disulfide isomerase family A member 2)
- LDLR (low density lipoprotein receptor)
- SLC30A8 (solute carrier family 30 member 8)
- DAB2IP (DAB2 interacting protein)
- LRP1 (LDL receptor related protein 1)
- CD44 (CD44 molecule (IN blood group))
- CSF1R (colony stimulating factor 1 receptor)
- CDKN2B-AS1 (CDKN2B and CDKN2A antisense cis and trans regulatory RNA 1)
- TDRD10 (tudor domain containing 10)
- MPPED2 (metallophosphoesterase domain containing 2)
- GPC6 (glypican 6)
- KCNIP3 (potassium voltage-gated channel interacting protein 3)
- RORA (RAR related orphan receptor A)
- IL6R (interleukin 6 receptor)
- PGR (progesterone receptor)
- MYT1L (myelin transcription factor 1 like)
- ZNF665 (zinc finger protein 665)
- BMP4 (bone morphogenetic protein 4)
